GO term: positive regulation of heterochromatin formation
Species: Rattus norvegicus
Database: Gene Ontology annotations
Description: Any process that activates or increases the frequency, rate or extent of heterochromatin formation.
Identifier: GO:0031453
Synonyms: positive regulation of heterochromatin assembly; up regulation of heterochromatin formation; up-regulation of heterochromatin formation; upregulation of heterochromatin formation
Parent terms: is a regulation of heterochromatin formation; is a positive regulation of cellular component biogenesis; is a positive regulation of heterochromatin organization
Regulates: positively regulates heterochromatin formation
Aspect: biological process
Evidence codes: ISO sequence orthology; ISS sequence or structural similarity

Genes annotated directly (2):
- Cdk2 (cyclin dependent kinase 2): involved in, ISO
- Tpr (translocated promoter region, nuclear basket protein): involved in, ISS; ISO
